Moyamoya Phenomenon
Homo sapiens, Harmonizome dataset DisGeNET Gene-Disease Associations

A noninflammatory, progressive occlusion of the intracranial carotid arteries owing to the formation of netlike collateral arteries arising from the circle of Willis. (Human Phenotype Ontology, HP_0011834)

Link: https://www.disgenet.org/browser/0/1/0/C4023169
Set type: disease
Association: gene-disease associations curated from genetic association studies
Measurement: genetic association by data aggregation from genome-wide association and other genetic association studies

Genes (10):
SAMHD1, ADAR, TREX1, RNASEH2B, GUCY1A1, RNASEH2C, PCNT, IFIH1, ACTA2, RNASEH2A
